aminoacyl-tRNA synthetase multienzyme complex
Homo sapiens, Gene Ontology annotations

A multienzyme complex found in all multicellular eukaryotes composed of eight proteins with aminoacyl-tRNA synthetase activities (abbreviated as: ArgRS, AspRS, GluProRS, GlnRS, IleRS, LeuRS, LysRS, MetRS where RS is the enzyme, preceded by the amino acid it uses as a substrate) as well as three non-synthetase proteins (p43, p38, and p18) with diverse functions. Several of these subunits are known dimers, so the total polypeptide count in the multisynthetase complex is at least fifteen. All of the enzymes in this assembly catalyze the same reaction, the covalent attachment of an amino acid to either the 2'- or 3'-hydroxyl of the 3'-terminal adenosine of tRNA, but using different substrates.

Identifier: GO:0017101
Synonyms: aminoacyl-tRNA synthetase complex; multisynthetase complex
Parent terms: is a intracellular protein-containing complex; is a catalytic complex
Aspect: cellular component
Evidence codes: IBA biological aspect of ancestor; IDA direct assay; IEA electronic annotation; IPI physical interaction

Genes annotated directly (11):
- AIMP1 (aminoacyl tRNA synthetase complex interacting multifunctional protein 1): part of, IDA PMID:10791971; IDA PMID:14500886; IDA PMID:19131329; IPI PMID:32644155
- AIMP2 (aminoacyl tRNA synthetase complex interacting multifunctional protein 2): part of, IDA PMID:19131329; IPI PMID:32644155; IEA; IBA
- DARS1 (aspartyl-tRNA synthetase 1): part of, IDA PMID:19131329; IPI PMID:32644155; IBA; IEA
- EEF1E1 (eukaryotic translation elongation factor 1 epsilon 1): part of, IDA PMID:19131329; IPI PMID:32644155; IEA; IBA
- EPRS1 (glutamyl-prolyl-tRNA synthetase 1): part of, IDA PMID:10791971; IDA PMID:19131329; IPI PMID:32644155; IBA; 1 more
- IARS1 (isoleucyl-tRNA synthetase 1): part of, IDA PMID:19131329; IPI PMID:32644155; IEA
- KARS1 (lysyl-tRNA synthetase 1): part of, IDA PMID:19131329; IPI PMID:32644155; IBA; IEA
- LARS1 (leucyl-tRNA synthetase 1): part of, IDA PMID:19131329; IPI PMID:32644155; IEA
- MARS1 (methionyl-tRNA synthetase 1): part of, IDA PMID:10791971; IDA PMID:19131329; IPI PMID:32644155; IBA; 1 more
- QARS1 (glutaminyl-tRNA synthetase 1): part of, IDA PMID:19131329; IPI PMID:32644155; IBA; IEA
- RARS1 (arginyl-tRNA synthetase 1): part of, IDA PMID:19131329; IPI PMID:32644155; IEA
